Transcription factor: ZBTB40 (zinc finger and BTB domain containing 40)
Species: Homo sapiens
Database: ChEA3 tissue library, upper GI
Content: genes co-expressed with the factor in samples of this tissue

Co-expressed genes (300):
ADAT3, RP4-764D2.1, RP1-101G11.2, RP1-303A1.1, AC130464.1, NBPF2P, ZG16B, TADA2B, TMEM198B, PABIR1, MYRIP, RPL31P35, NPIPA1, SSTR1, SLC29A1, AC108059.2, BEST2, PEX10, CMYA5, ST18, UQCRFS1P1, ALPK3, CCDC85C, TPCN1, DENND11,
OTUD5, PIK3C2B, GFI1, RPL17P44, HNRNPMP1, H2AC7, SLC25A1P5, COBLL1, ANKRD50, SLC25A24, LGR6, ABC13-47488600E17.1, NEFH, TLN2, CH17-60O17.7, LIN9, XIAP, RP11-557J10.3, C19orf73, TMPRSS6, SYPL2, JDP2, ARHGAP12, PSD4, RP11-198M15.1,
PBX2P1, CEACAM3, NUDT19P5, ZNF209P, DNASE1L2, MGAT5, IGHV3OR16-13, AC027612.4, LONRF2P2, RP11-341D18.5, CTB-187L3.1, SYCE1, RP11-259G18.1, GTF2IP3, FRG1FP, AC005795.1, CTC-429P9.4, VSIG8, COX7B2, RP1-47A17.1, RP5-875O13.7, ZNF460, RP13-383K5.4, GSKIP, RPL6P7,
RPL13AP23, RP11-463H24.1, DPH3P1, IGKV1-9, ITGB3, F5, IGHV3-23, CTD-2370N5.3, RNF32, ATPAF1, GGA1, WDR44, RP11-10G12.2, HERC3, CMTM4, HEG1, RP11-112J1.1, MRPL44, ATP5F1AP2, ARHGEF37, CIBAR1P1, IFNLR1, SLC2A3P1, CNTN1, CASTOR2,
ARHGEF2, SLC9A2, EEF2K, FOXK1, ELAPOR1, PDE8A, TBC1D16, INSL3, TMEM181, PKD2, ITPKA, FOSL2, RP11-75L1.2, LCN10, TFCP2L1, POLR1B, ASAP2, ZC3H4, ANKS6, RAF1, QSOX1, AC009299.5, RP11-163G10.2, MPRIP, RPL12P23,
SHROOM3, STARD13, SOWAHB, RP11-452G18.2, ZBTB38, TNFRSF17, ARAP1, IL6STP1, RP11-15J10.8, CHMP7, RP11-51F16.8, STIM1, TBC1D20, ZKSCAN7, RP3-468K18.7, DNAJB14, IGHD, RP11-51L5.7, MAPK13, MARK2, SACM1L, GDF9, ZNF76, LRRC36, RPL18AP7,
KIAA1614, EIF2AK3, MGAT4B, MEPCE, ITPKB, MTND6P18, RP11-152F13.13, CTD-2021K4.1, TGFBRAP1, RDH12, PCNT, SPATA31H1, MAST1, MLLT6, AL135787.1, FOXA3, MAP1LC3B2, APOBR, SPPL2B, RPRD2, GBA2, CICP22, CTC-329H14.1, DNAJC5, ADAM8,
CHRDL2, EIF2AK2, ERGIC2, RP11-497H16.8, TATDN2P2, STAG3L1, PBXIP1, VEZT, DUSP4, GFM1, TEX2, CYP51A1P3, SPRING1, GPRIN3, TPSB2, IKZF1, PIM3, JADE2, MRPL46, TLE1, TPM3P6, CNOT1, NRBF2P4, RBM17P3, CRAMP1,
LAMC1, CTC-484M2.1, PEBP4, HERC1, ZMIZ1, TRAV39, RPS2P52, HEATR5A, H1-4, KIF1C, PLXNA2, AMER1, RPL21P17, PCNX1, ZMYM6, LRP1, AGO2, SLFN5, KLHL11, RPL23AP61, PPM1M, LLGL1, RPS19P3, KCNAB2, CLEC3A,
PDILT, AHCYL2, TRIM25, ITPRIPL2, UNC119B, TAGLN2P1, ZNF417, DCTN4, RBM18, ASB1, SKIC2, NPIPA5, NCOA3, TRMT2B, ACVRL1, RP3-375P9.2, DAB2IP, TMEM87B, PIP5K1C, NCR3LG1, CAMTA2, LRP6, IGKV1-12, MTHFR, SACK1F,
AKAP13, CNNM4, PAFAH1B1, ZZEF1, ARRDC4, ZNF451, TPSAB1, RNF213, COG8, BLTP2, RPS6KA1, TMEM86B, RAB5C, SLC38A10, SLC41A1, GOLGA2P5, RP11-84H6.1, WIPI2, BEND3, PCID2, HIPK2, SP1, BIRC3, RNF19A, VSIG1,
PLXNA1, ABHD2, ZNF652, DOT1L, WFDC11, CPXM2, UNC5B, WDR81, MEF2C, MCTP1, CYP2AB1P, ZPR1P1, SH2B1, PROCA1, ERO1B, H4C16, AC073069.2, SLC5A5, RAB11FIP4, SPTB, CIAPIN1, AP1G1, ARHGAP35, DYNC1H1, TMEM217
